Gene-disease associations from all sources, text mining included, DisGeNET
Organism: Homo sapiens

Combined Oxidative Phosphorylation Deficiency 4: TUFM
Combined Oxidative Phosphorylation Deficiency 5: MRPS22
Combined Saposin Deficiency: PSAP, ASAH1
Combined immunodeficiency disease: ADA, CTPS1, SCT, CXCL12, CXCR4
Combined large cell neuroendocrine carcinoma: EGFR
Combined oxidative phosphorylation deficiency: AARS2, MTO1, LXN, GFM1
Combined small cell carcinoma: EGFR
Comedocarcinoma, noninfiltrating: VEGFA, SULF2
Comedonal acne: RBP4, CYP21A2
Comitant heterophoria: AXL, VIP, ALDH5A1, CRLF1, RNF111
Commissural lip pit: SIX1, RIPK4
Common Bile Duct Calculi: CCK, GNAS, HMGCR, ABCG8
Common Carotid Artery Thrombosis: SERPIND1, ITGA2B, ITGB3, KLKB1
Common atrioventricular canal: GJA1, HTC2, TBX1, ZIC3
Communication Disorders, Developmental: FOXP2
Compartment syndromes: HPX, MB, F3, TNF
Compassion Fatigue: COPE
Compensated acidosis: ATP6V1B1
Compensated euthyroidism: TRH
Compensated hemolytic anemia: GPX1, CD47, DHS
Compensated liver disease: GPT, PAEP, FOXM1, HFE
Compensatory chin elevation: TUBB3, KIF21A
Complement C3 Measurement: C3
Complement Component 4, Partial Deficiency Of: SERPING1
Complement Component 6 Deficiency: C6, C8B, COX8A
Complement Component 7 Deficiency: C7, C6, COL7A1
Complement Component C1s Deficiency: C1S, KMT2D
Complement Factor D Deficiency: CFD
Complement Factor H Deficiency: CFH, FHL1, CD46, ADAMTS13, HPLH1
Complement abnormality: CFH
Complement component 5 deficiency: C5, CP, INSR
Complement factor H measurement: CFH
Complete atrioventricular septal defect: HTC2
Complete breech presentation: TBCK
Complete duplication of distal phalanx of the thumb: BMPR1B, GDF5, LMBR1
Complete duplication of hallux phalanx: NEK1
Complete duplication of proximal phalanx of the thumb: CHSY1, RAB23
Complete duplication of the distal phalanges of the hand: LEMD3
Complete duplication of the middle phalanx of the 3rd finger: CHSY1
Complete heart block with broad QRS complexes: SCN5A
